Organism: Homo sapiens
Source: Human Phenotype Ontology gene annotations

Genes with this phenotype in their diseases (1):
- PIGA (phosphatidylinositol glycan anchor biosynthesis class A): Paroxysmal nocturnal hemoglobinuria (ORPHA:447, very rare)

Phenotype: Esophageal spasms
Involuntary contractions of the esophagus that are irregular, uncoordinated, and painful.
Identifier: HP:0025271
Parent terms: is a Abnormal esophagus physiology
